# digoxin

Organism: Homo sapiens
Source: Harmonizome dataset GeneRIF Biological Term Annotations
Set type: biological term
Association: gene-biological term associations from literature-supported statements describing functions of genes
Measurement: association by literature curation

Digitoxin beta-hydroxylated at C-12. A cardiac glycoside extracted from the foxglove plant, Digitalis lanata, it is used to control ventricular rate in atrial fibrillation and in the management of congestive heart failure with atrial fibrillation, but the margin between toxic and therapeutic doses is small. (Chemical Entities of Biological Interest Ontology, CHEBI_4551)

Genes (11):
ABCB1, CYP3A4, HIF1A, RGS2, SLCO1A2, SLCO1B1, SLCO1B3, SLCO2B1, SLCO4C1, TOP1, TOP2A
